Organism: Aspergillus nidulans FGSC A4
Source: Gene Ontology annotations
Aspect: molecular function
Evidence codes: IBA biological aspect of ancestor; IEA electronic annotation

Genes annotated directly (1):
- ANIA_07721 (translocon subunit SEC61): enables, IBA; IEA

Further genes annotated to more specific terms (11):
pex19, ANIA_11226, pex7, pex20, ANIA_10215, ANIA_04528, tim50, ANIA_04580, ANIA_08246, ANIA_04043, ANIA_01105

GO term: signal sequence receptor activity
Binding to a signal sequence, a short stretch of amino acids found in a protein that acts as a signal for its proper localization in the cell.
Identifier: GO:0005048
Parent terms: is a molecular_function
Child terms with annotated genes: peroxisome signal sequence receptor activity (4); endoplasmic reticulum signal sequence receptor activity (3); ER lumen protein retrieval receptor activity (2); mitochondrial signal sequence receptor activity (2)
